# gracile nucleus, right

Organism: Homo sapiens
Source: Harmonizome dataset Allen Brain Atlas Adult Human Brain Tissue Gene Expression Profiles
Set type: tissue
Association: gene-tissue associations by differential expression of gene across tissues
Measurement: gene expression by microarray

High expression (1642):
GPD1 ZBTB47 SRC OAS3 HEG1 EMILIN2 SAMD4A LGALS9C IFI44L DBX2 TMEM79 KRTAP20-1 MX2 FZD10 UNC93B5 ARTN XAF1 LGI4 HOXA2 OAS2 HOXB6 DHX34 RIN3 LAP3 NKX2-8
TKTL1 SLC39A8 PYGM DKFZP434A062 PARP14 MYO1A LRP4 POM121C IFITM1 BATF2 HRC CEACAM1 POLR3D EMILIN1 PML KCNQ1DN OR6C65 ST6GALNAC1 UCP2 RELL1 GAREM2 BCDIN3D IFI44 WAS FNTB
GPHB5 IL15RA JPT2 HSPA12B BACE2 BST2 KLF3 SH2D2A KANK3 GPR37L1 MBOAT1 HAGLR TAS1R1 OR6C76 CCT8L2 ACTL6A EPSTI1 SOX13 TFPI FGFR2 GXYLT2 C2orf72 USP17L8 IFIH1 SLC13A5
STARD8 KDSR COL14A1 NFKB2 NKX2-2 MYORG TNFSF10 PAQR8 GAB3 IRF7 PLCD3 SLC35A2 VCF1 OASL SHROOM1 INHBB RFFL AFDN-DT COX4I2 ADO RASSF2 ILK USP18 ASB5 TBC1D12
B2M HOXA7 SCD5 FLI1 HLA-J PI16 DHCR24 LOC646513 CST5 VSIG10 NRL PACS2 RNASE4 SOD3 ZNF860 BOK ITGAV C1orf122 C2CD4D CARD14 RFPL4A SALL1 LOC100288798 FAM181B DEFB135
SCARB1 AOC3 SQOR HOXD1 KCNJ16 ELOVL2 SLC9B1P1 AXL PEPD TESK2 IGFBP7 CPSF2 EIF3B CYB561A3 MTMR10 CCNE2 KLK6 HOXB3 PARP12 POMGNT1 NFYC AGPAT3 LINC00926 CPD LAMC3
CERS2 CLEC2B LGALS9B GUCD1 NOSTRIN TRIM22 OR13C4 HOXB4 OR6C74 CALCRL STAT1 ATAD3C PPDPF RHOB PNP SYPL1 RBMS2 HAPLN2 ZNF407-AS1 PLA2G5 CFAP97D1 GNG5 LRP1 MVB12B LRRC10
HMSD CEP85 NCR1 MMP19 KLHL21 TAP1 FMOD LIMD1 IFITM3 ZNF646 KLF16 TJP1 SP110 TMEM184B EHD4 SLC48A1 LILRP2 ITPR2 RCSD1 LINC01233 GJC2 ATP1A2 MARCKSL1 PNKP ATL3
NAPSA ELOVL1 APLN TBX5 GK5 HLA-C UNC93B1 ACVRL1 ATP2A1 LOC728533 ACOT11 ROBO4 GJA8 MAPKAPK3 RNASE2CP CAVIN1 LRRC3 EFS PSKH1 IL18BP SEPHS1P4 IGFLR1 GPR62 TBX1 OR7E24
CDC42EP1 LGALS9 UBTD1 CDK15 DUX4L3 TFF1 CLPSL1 IFIT1 S100B SLAIN1 VAMP5 CASP5 RAB9A SLC6A9 HSPB9 ARHGAP17 RTP4 POFUT4 ZC3H3 SHPK RERGL TCF3 IRF9 CYBC1 HPD
LPO GIMAP6 SLFN12 SCARA3 FGF10 LOC100240735 RNF135 HEPACAM MS4A15 MSTO1 ALAS2 BCL6B GPM6B SIRPD MYO1H CNTNAP4 PARP9 GLIPR2 TCN2 MFSD2A TRIM8 SH3BP2 ADAMTS4 GATM JAM2
DTX3L TMEM59 FTH1P20 FA2H DDX60 EFNA2 TMEM174 GALNT15 C6orf47 DDR1 PLSCR1 ARHGAP19 ARL6IP6 CHKA SYNJ2 SZRD1 PNPLA1 LRRC17 KRT8P41 TMEM185B ZNF488 NFATC1 CHADL SQLE SASH1
MYO1E SAMD9L ACSBG1 ZC3H10 OLIG1 EIF4EBP1 ITGAD SLCO2B1 SLC15A3 CHST14 INKA1 SCNN1B TMEM273 NR0B2 BACE1 SELENON TFDP2 CPXM2 MAGEA6 NGF MYLK LLGL1 SNX6 DDX60L ORAI1
YBX2 SLC28A1 TMEM98 NAV2 FFAR3 RIGI PLEKHF2 CYP26C1 LOC440292 C1orf226 PLEKHG1 NIPAL4 SEPTIN10 NECAP2 DIPK2B SLC35C1 PLEKHF1 SLC38A3 DNHD1 DENND2A XIRP2 PFKFB3 PIGM SMG1P5 XPNPEP2
CFB HOMEZ TRMT61A PFN1 NACC2 NRBP2 GLUL TGFB1 ADAT3 NOP9 TM9SF3 FBN1 FAM120C CLEC10A INTS13 CENPB PLCD1 SAMD8 RASGRP3 CDK18 GIMAP1 MTMR2 USP41P LRTOMT FAR1
PARD6G-AS1 PADI2 BCAS1 IL3RA KRT17P5 CAV2 NUDT5 DSCAML1 S100A16 KXD1 AK2 MARVELD1 GIMAP5 SALL3 FLNC PLCL1 PRSS45P C7 ITCH OR2A5 NDST1 SGMS1 SCARF1 MYL2 KIF13B
SGCB BHLHE41 TRAK2 MYO1D CUEDC1 HOXA5 PIK3C2B KRTAP5-8 C20orf141 LIPA LOC100129034 PAQR6 POGK C1orf198 PECAM1 C1QTNF4 FMO4 MMP25 FGR NEMP2 RSAD2 NPC1 ADAM10 USP29 UVRAG
GLIS2 FMNL2 GAL3ST2 METAP1D HOXC12 RFX2 DMBT1 SH3TC2 CYP4A11 SPTLC2 RAVER1 DAZAP2 EFNA1 KLF2 LIX1L HOXB2 SIGLEC5 RHOA GGACT PAQR4 SEC14L4 ZNRF2 GCC1 BCAM NKAIN2
LSMEM2 PDCD4-AS1 ITIH5 PCSK6 RIPK1 TAF11 ZFYVE1 ZNF688 FAAH ATP1B2 TGIF2 BDH2 KDR SCCPDH GJB1 BMP10 TNFRSF1A PTBP1 LBR KLK15 CCL2 PSMB9 PRR23A RNF13 ABCG2
COL5A3 SOX17 GM2A PPP1R3C SLC44A2 FAM89A ENPP6 PLEKHH1 IFNGR1 APOBEC3D TMEM168 ZNF324B MGC34800 NFATC4 FYCO1 RGMA RRN3P2 OR7E156P GNA14 CDC42EP2 PTPN23 TMBIM6 QSOX1 KIFC3 STIMATE
FAM234A SOS2 RPL34-DT SLC66A3 CIMAP1B LCNL1 PYCR2 MYCT1 AGFG1 ALX1 PACC1 ICAM1 PIGT CTSLP6 MOB3B MAN2A1 MEF2D CYP20A1 PRR4 PODN SPRR2C SLC52A3 DTNB GIMAP8 AHCYL2
TMC7 SLC19A3 TMBIM1 CPPED1 HOXA4 SIRT2 PLEKHB1 STAP2 NES HMG20B RAI14 SYNM REEP3 YIF1A RNF141 TMEM63A OR10Q1 DGKQ ZNF366 OSMR CTSV PSEN1 CYYR1 NME8 USHBP1
SELENOP INPPL1 MLKL ICAM2 LRP10 TF DLC1 LHPP CNDP1 SECISBP2L GBP3 SPACA3 RASSF8 MAPKAPK2 CAPG SOX21 HLA-G SLC25A20 WNK1 UBL3 SGCD PODXL JCHAIN HLA-E HACL2
NPC2 IFITM2 FILIP1L MTSS2 SLC38A5 PACSIN3 GEMIN8 ENTR1P2 AQP6 DPY19L1 RNF213 SLC7A5 PABPC4L PSG11 MCHR2-AS1 IGF2 QDPR C19orf25 F10 FAM222A CRIPTO KCNJ2 APOL3 VASN CTNNA3
POU4F1 CAV1 RAB7B GPR146 LZTS2 SMOX NIBAN2 CCDC97 LOC392196 DAB2 IFI27 IFI16 IZUMO4 CARMN ARHGEF37 TMEM140 HASPIN TTLL4 C1R ECSCR SPATA2L GNAI3 UGT2A1 TAAR2 VAMP3
MRPL11 FAM186B LOC440181 IRAK4 TRPM6 SLC35E3 CD34 NCAPD2 GGTLC2 PIR WIPF1 HBD CENPQ RCL1 GLTP NKX6-2 EMCN INF2 CA5B TMEM179B HLA-DRB3 RAMP3 ITPR3 MOBP FBXL3
WWC2 HLA-H NIBAN1 OR7E36P EPAS1 CARD10 ALG3 SLC22A23 NEK6 USH1C ZCCHC24 ASB9 MX1 ERMP1 ADAM15 CMTM5 IL32 LILRA1 TCF7 CCDC166 PREX1 CCDC15 CDH20 CHMP6 GAPDHS
TMC6 UGT2B17 CLN5 ST3GAL4 SCAMP4 WWC3 PMP22 OR11H12 LEMD2 TNFRSF10A ALDH16A1 HMGB4 SNHG5 TSPAN8 SLC27A1 CYBRD1 FUBP3 DLL4 ZDHHC9 APH1B STMN4 IFITM4P IRF2 SPMAP2 CCNI2
LINC01548 GORASP1 VWA1 MIOX CNTROB ARLN PLEKHH2 NCR2 OR3A1 PIGB APCDD1 EPM2A LEPROT ERLIN2 FLT3LG HEY2 PLOD3 PHYHIPL C18orf54 OGN SMIM7 CYP3A4 CACTIN FCGR2B RAC3
RNF130 MATN1-AS1 OR5H1 ATXN1L KANK1 GBP1 CMYA5 PLEKHG4 OR5V1 AIF1L PAX8 COL1A2 TMED10 SLC35G3 LOC100507530 CIMAP1A FAM225B C1QTNF1 IFI6 AZU1 CANT1 NUDCD2 EDN3 CYP3A43 FEZ1
PPIC PPP1R14A ZNF652 RAB5C ATP10B PKP4 HS3ST3B1 RALA PRF1 ALDOB SLC13A3 ITPKB CMTM3 ZNF623 ANO7 NBR2 GAB1 NID2 C11orf65 FCER2 MOSPD2 BTN3A2 FGFR4 CCM2L BAMBI
SLC5A4 FN1 HBM TMEM219 SMG5 SLC12A2 MRAP UBALD2 ITIH2 SOS1 MRGPRE ANLN FIMP1 MGME1 GIMAP4 TMEM64 HOXA3 MAP6D1 CASP4 CENPN CYP4V2 TMEM217 SNAP23 TMPRSS11E TRIM38
CTHRC1 ABCB1 LAMB2 SMCO3 CHI3L1 C6orf62 IL4R NUDT8 ST6GALNAC3 ROM1 HBA2 PRR5L TRIM56 TRAF4 FBXO32 ATRAID ARHGEF15 CCRL2 CDKN1C NUDT13 PTPRH RIPK2 PFN1P2 OR8B8 LOC100268168
PMAIP1 PRDM10-DT MCM7 PHF12 DMRTC2 TM4SF18 NMI SVIP CALD1 DOCK1 ETS1 ADGRF5P2 S100A11 RBPMS HSD3B7 SFT2D1 SPRTN LRRC8E MPZ GARIN1A EIF4E2 SFN KRTAP5-10 VEZF1 PEDS1
KRTAP21-1 VSTM2B IL20RB FIRRE MYBPC3 MINDY1 TYMP CTNS CDC73 HORMAD1 CA14 WASHC5 SHISA6 TLL2 TOM1L2 AQP1 CD3D CHST3 TMEM207 YDJC MRPS14 TNFRSF21 FCGRT FAM171A1 ABTB2
HCAR1 QRSL1 HTRA3 WFS1 CORO1B CSRP1 CLCA4 SLC6A6 GNG7 NLGN3 HCCAT5 SIGLEC17P ITGA6 FXYD5 MYL9 SCAMP2 MYADML GPSM2 UFL1 FOLH1B SLC18B1 CRYAB ARMC5 DNM2 TRIM21
C21orf91 ELOVL7 GAS2 TMEM87A MEGF9 PRRG1 C3orf70 YES1 CCDC102A FAM225A CHP2 LITAF C2CD4B ARRDC4 ENTPD1 TMSB4XP8 AGPAT5 UGT8 MAP3K20 FOXC1 FBN3 GLIDR LOC729173 CASKIN2 SMO
LENEP ZBTB26 HRH4 KRT83 GZMA PPP6C EIF1 CAPN3 HESX1 LAMP1 SHROOM4 CYP4F8 DHODH C6orf15 PPP1R3B BRCA1 ERVV-1 SLC9B1 ECHDC1 ASPRV1 S1PR5 NIPA1 CNDP2 ANKRD40 SOX2-OT
SPN SHE CSTF2T PLA2G12A DCST2 GOLPH3 NOBOX ASPN JPX ANGPT4 ZNF189 SNX29 LOC100294391 LY96 TBXAS1 SERPINB6 DUS3L SORBS3 ESPL1 SPECC1 DDR2 GAL3ST1 AGPAT4 H2AC6 PSPH
SERTAD2 PARD6G C10orf90 CCL18 HDAC1 MAG TGFBI SLC9A9 ACSL5 ACSL1 DPM2 ERAP2 SNX1 DMRT2 TEX261 POM121L4P TMEM88 TAPT1 FRMD4B LMNTD2 PDE4B STX2 SSTR4 RUFY1 SHB
SLC41A1 EPB41L2 SCD KCNJ13 ENPP4 PAOX AGPAT4-IT1 ABHD4 LIPC INSL4 SLC25A33 STAMBP PRSS58 DPYSL2 MYO6 ADGRL4 IFIT3 RPE GNAI2 ADGRF5 VGLL2 NPAS3 SLCO3A1 C11orf24 SLC7A10
HOXD3 PARP3 ATG3 RAB42 DAAM2 RANBP17 TRIP6 TZMP1 CARNS1 RNASE13 SLC1A5 RHNO1 CTAGE11P PNN ANO8 NELFE ADCY4 COL12A1 SLC7A2 F2RL1 BBX GPR3 CXCL8 RCBTB2 RHOU
SERINC5 LMCD1 CUTC VSIR CCNB3 IL10RB FAM178B HERC5 UPK2 KCNK6 ACSM2A ZNF146 TMEM134 ANKRD13C-DT CNOT1 UBOX5 DPH5 CNR2 EOGT LILRB3 MLPH OR2H2 ZSWIM4 KRTAP11-1 MCL1
CLDND1 OR1L4 FOXQ1 NTF4 TRIM40 PCDHB19P SLC44A1 ROBO3 RAB1B ATG14 TLN1 CASP10 ZDHHC20 SEC14L5 PAMR1 LMX1A MIDN TWSG1 MBOAT2 CCDC121 TGM2 SLC30A1 HDAC2 CYP4B1 TPSG1
ZNF362 DDX11L2 BAG1 MIR1915HG KRT6C EFCAB3 MTUS1 KRTAP19-4 TMUB1 TMEM123 ZBTB5 RORC GIMAP2 PEX2 ABHD11 MYRF ZNF570 LINC00626 EPB42 FIS1 WWC2-AS2 AAMDC ARHGEF10 ASTL NKD1
TPP1 NENF LINC02870 NDE1 IVNS1ABP SSX5 MMRN2 C1orf54 IMPG1 PICALM IGSF11 TCL1A INTS1 UNC5C OLMALINC TYMSOS ZFAND3 ENPP7 RCC1L PRTG KLC1 LOC100130938 SGPL1 CCDC167 MYO15B
ERLN CD163 LOC401131 PRR5-ARHGAP8 FAN1 ISOC2 LIMCH1 MAP3K11 MAGT1 SLCO1A2 CDC20 AASS MYADML2 INVS PLD1 PROM1 NT5E LAMP2 BTBD16 CBFA2T2 LINC02381 ZEB2 GNA12 TBC1D2 IFNA16
DIMT1 RNASE1 TRIM35 HSPC081 CDK6 ZNF101 HTR3C ZNF672 MPL FYN LINC01061 IKZF4 MAP4K5 SAMD9 ISX RENBP AADACL3 LINC02897 MOG COL4A3 COBLL1 PLXNB1 LCE4A CLN8 SS18
BGN ABL1 USP30-AS1 STAG3 ESAM FAM111A NOC3L GBA3 HSPB6 PLEKHA4 SPOUT1 FNTA PPP2R5A ACSM5 REST IFI30 ZDHHC14 ADA2 ABCA8 ERAP1 ZNF664 FSTL1 ANP32D TNFAIP8 CYP27A1
LRRC41 DIRC1 SEC11A TTR MICALL1 ATOSB TJAP1 PLA2G4C LOC100190986 ERG SAP30 SDC3 PTGDS CKLF SRD5A3 ZFP36L1 SPOCD1 TTC7A ADORA3 CALCOCO2 HELZ IFIT2 AGBL2 SLC25A29 MARVELD2
MAS1L SH3PXD2B NOTCH2 SERPINA6 PLP1 CD68 GANC LITATS1 TNKS MFAP4 WRN CNTN2 HBB TMEM204 OR1D5 FAT1 SCARB2 HLA-F ZFP36 SPRR1B SDC4 COL4A5 TAS2R50 USP31 RIOX2
EFHD1 TMEM213 LDB3 MBNL2 PARVA CIB3 GPRC5B TMPRSS6 GSN ANTXR1 ERBB3 ARID5A RGS13 FAM217A LOC100128843 MYH9 PPP2R3A OTUD7B MITF AGTRAP LOC441528 BNIP2 QKI RTKN MUC6
PSAT1 FTHL17 PRSS53 MAPK8IP1 UBA7 BKGD SUOX KRTAP8-1 GNG11 HCP5 AHCYL1 CCDC141 LY9 FKBP9P1 TSEN15 MAPK4 TCP11L2 ICAM3 EMC10 AFAP1L1 CNP SLC37A2 GJB6 FHIP2B IER2
LENG9 MRPL19 GPSM3 PEX5L C14orf93 SLC35A4 CIMIP5 CEP164 ERMN H2AC17 FOLH1 TTLL2 SMG9 MFNG CCDC159 SLC5A11 TAOK2 ASCL1 AFG1L FOXF1 FUT7 OLIG2 IGF1R POLD4 NFYB
SHISA4 RGS5 MSL3B MYO9B CABCOCO1 PLSCR3 ZNF252P-AS1 LOC400099 KCNQ1 ZKSCAN1 GHRHR TRPM5 SLC20A2 TMCC3 GSDMD PMP2 ASPA SAR1B A2M SCAMP1-AS1 SORT1 TAS2R60 KRTAP12-1 SNX8 TRIP12
MAP7 TFEB WFDC8 CLEC3B FGD2 LOC727799 TRIM16L COL6A6 RBMS3 RFXANK DISC1 DYNC1I2 TBC1D10C LHB SPINK7 NDRG1 CRLF2 SYS1 TSHB RFTN2 AMPD3 COMT PLPP1 FAM124A FKBP9
EYA2 SNX18 POPDC1 TANC1 PRDX4 SLC25A13 ZHX2 COL9A2 BMP2 POLK CFI CLDN5 MYOZ3 RHBDD1 TM6SF2 EP400P1 ARHGEF5 CHRAC1 DPF2 DNAAF8 MOCS1 RBM28 TBC1D27P ZNF853 C9orf152
C1QTNF6 CHMP2B FXYD3 SETD9 ISG20 TP53I13 RFC1 BATF TMEM151A UTRN EMC6 RAPGEF5 CILK1 HARBI1 PROSER2 EPHX3 BDNF-AS LEPROTL1 H2AJ CCL15 MIR646HG ENPP2 SMC4 GZMM RNF144B
LOC100131294 ARVP6125 CADM4 NKX3-1 LRRC1 RAB31 HSD17B4 NEO1 LOC442113 ZBTB42 NAA80 UCN3 ADH1C FLT1 PRIMA1 KRTAP13-1 S100A4 FLNA MAL DPYSL5 ANAPC5 MACC1 GH1 ADRB3 LDHAL6A
TMEM201 ARHGAP42 FGFR3 PLA2G4F TMEM86A TULP4 SWSAP1 ID1 H2BC12 SGK3 ARHGEF1 HIP1R ZFP36L2 PDPN MEGF10 USP6NL LIPE CDHR5 NME4 HBA1 KRTCAP2 FAHD2B EMC2 TTC38 NTN3
DEFB104A GSX1 C1GALT1 SLC24A1 DBNDD2 TDRD7 FAM124B TLR3 SP100 INTS5 SCRG1 IP6K3 GINS4 HNRNPF TMEM214 SOCS3 GRHL3 FUT8 VKORC1 RAD51B NKG7 BBS9 COL18A1 ANP32B PRKD3
RBPJL MAP3K19 ADIG CLDN11 CDK19 ZNF621 CATIP GUCY2GP TASOR PLPP2 AGA MAFA ATP6V0E1 TNS1 SLC16A1 GATC IFI27L2 ACR OR2A2 HNF1B COL16A1 FTH1 HSBP1L1 PTPRB LRP5
SLC30A2 EXOC3L1 ALG5 RAB13 NEK8 MID1IP1 LY6S-AS1 PAPSS1 PAK2 CHMP4C DRC10 MTURN SMOC1 HLA-DQA2 EFCAB14 TMEM86B EDA PLA2G1B WASF2 IL2RB BST1 KLKB1 TEAD3 GBP4 CALU
FAM201A CYB5R2 FOXL2 RNF125 FBXL7 CMTM6 ATP8B3 PPY CTTNBP2 ENG MEGF6 ADAMTS9 KLHDC7A ACTL10 DCAKD ACP6 LOC339803 DEFB128 PRELID2 DBX1 ADAM33 ADAMTSL4 MAGEB1 CYP51A1 LAMA1
PTTG1IP TRIM14 FDFT1 TTYH2 CGB5 KCNJ10 RAB9BP1 CHCHD5 GPIHBP1 PDCD1 SLC5A10 ATXN2 UGGT1 FOXS1 PPP1R3G PLA1A TTC23 MT1F PLA2G10 WDR45B TRAFD1 NET1 NCSTN CLEC7A PLCXD2
TRIM5 HS1BP3 RSPH14 SPSB1 CBX2 TSPO MCM9 SKAP1 OR52B6 RHBDL2 RUNX1-IT1 B3GALT4 GGTLC1 OR2B11 DYNC1I2P1 IRF8 URAD
